Organism: Mus musculus
Source: DoRothEA, low-confidence levels D and E
Confidence scale: A (highest, curated) to E (lowest, predicted from motifs or co-expression)

Confidence E, positive mode of regulation (388):
Scube3, Thrb, Bnc1, Pcdhga6, D430041D05Rik, Gnas, Rasgef1c, Zdhhc3, Cntnap1, Il19, Rnf212b, Vps13b, Mpv17, Zfp719, Slain2, Pcm1, Trpm1, Esyt1, Ipmk, Slain1, Lca5l, Rgs6, Mip, Tmem183a, Neb,
Ppp1r1a, Dcaf10, Ctsg, Setd5, Kctd2, Nr2e1, Asxl1, Cenpf, Serinc4, Pde4a, Exoc1, Tmem120a, Cd82, Cabp4, Tuba1b, Bdp1, Gad1, Camkmt, Ikzf5, Zfp94, Klhl34, Cisd1, Gpr63, Garre1, Gria1,
Actbl2, Acsf2, Acin1, Sema5a, Pex5, Slc35f2, Pcsk1, Psme3, Mecr, Ubl7, Prrc1, Galr1, 2300002M23Rik, Septin11, Rs1, Alg10, Krtap10-10, Cacna1f, Necab1, Ifitm10, Clic6, 2700049A03Rik, Zfp385a, Lgr6, Fat4,
Slc68a1, Krtap12-1, Phf20l1, Sbf2, Atp2a1, Kcne1, Mroh7, Sarm1, Gpr137, Kel, Sirt2, Tfdp2, Gal, Fam171a2, Adgrd1, Aqp1, Pdzk1ip1, Tnrc6b, Ccdc88b, Mbd1, Numa1, Cep126, Habp4, Eapp, Oxnad1,
Rpl7, Ythdc1, Ppip5k1, Tm9sf1, Arap3, Pdzd2, Anks1b, Sdcbp2, Elavl4, Mrpl22, Hbb-y, Smg1, Sh3pxd2b, Ap1s2, Nlrc4, Cflar, Gabra1, Farsb, Mkrn2, Exosc5, Nrl, Cert1, Opa3, Reps2, Ttll1,
P2rx6, Th, Adamtsl1, Hnrnpa3, Baalc, Lcorl, Sin3b, Slc16a14, Dhx32, Ap5b1, Sema3b, Acadvl, Gpsm3, Clrn3, Tcf4, Ndrg2, Slc25a31, Rasal3, Tmcc2, S100pbp, Gtf2ird1, Taf8, Ndst1, Efs, Sdr39u1,
Tgm1, Hps1, Gprin3, Wnk4, Ccdc85a, Rimbp2, Itga1, Cps1, Txnrd2, Gabra4, Tfip11, Mycn, Dzip3, Mcm4, Sox14, Castor1, Klb, Cdh9, Tcn2, Cdc7, Hmx3, Pla2g7, Prom1, Tnik, Mall,
Paqr4, Pelo, Zic4, Lim2, Sf1, Kank1, Malsu1, Klk6, Creb3, Podnl1, Secisbp2, 4933412E24Rik, Alms1, Cep164, Ubfd1, Msln, Rcc1l, Gdnf, Ascl5, Fat2, Prdm9, Stag3, Abcc3, Pprc1, Dnmt3l,
Urod, Nr1i3, Hmgcs2, Gtf2f1, Nop9, B020011L13Rik, F11r, Slc35a1, Nek8, Camk2a, Commd7, Copb2, Mtx3, Sucnr1, Lifr, Washc1, Cirsr, Ercc4, Zfp30, Prph, Tep1, Anxa10, Stk32c, Supt5, Atf7,
Or4k2, Mpdz, Tbc1d22a, Mbd3l1, Gda, Glyctk, Faf2, Comt, Lap3, Eif1b, Rdh10, Trem2, Arhgdia, Enox1, Stat4, Sufu, Bckdha, Csf2ra, Dock11, Ell3, Usp42, Wdpcp, Slc36a4, Gpr108, Ccr10,
Tmem217, H2-T13, Oga, Abcc1, Serping1, Tmem268, Fgfbp1, Sec14l4, Nadk, Fhip2b, Osbpl10, Oaz3, Ubxn11, Retnlg, Qser1, Nlrc3, Fam111a, Rab26, Astl, Me3, Orc6, Aqr, Otud4, Pus1, Itga9,
Gal3st1, Xpo1, Retnlb, Cpped1, Lrit1, Npy1r, Rnf19a, Git1, Ccnd2, Hectd3, Arhgef7, Ssbp2, Tnrc6a, Eri3, Tnpo2, Copz1, Srgap2, Serpinb12, Cand1, 8030474K03Rik, Gng11, Pgp, Gpr50, C2cd2, Clic1,
H2-Q5, Pigt, Krtap10-4, Il11ra2, Gcnt1, Hlf, Wdr64, Hkdc1, Bbof1, Tstd1, Ammecr1, Phyhipl, Gsg1, Sec14l3, Hoxc5, Iqck, Ncor2, Hs3st3a1, Il11ra1, Pak1ip1, Prcd, Lancl1, Plekhb2, Dstyk, Tars3,
Ephb3, Epha1, Ralgapa1, Guk1, Slc44a4, Npff, BC005537, Dnajc14, Sorbs3, Ddx60, Phospho1, Retnla, Atp6v1g3, Trmt10a, Igdcc3, Il16, Usp18, Krtap5-2, Mcam, Or1q1, Alpk2, Ankrd13b, Tpm4, Uba1, Cep63,
Kcnt2, Cdkn2b, Mb, Tchh, Spg21, BC016579, Scaf11, Timm9, Syce1, Hypk, Aldoc, Tnfsf8, Ciz1, Scrn3, Aldh3a1, Hoxa3, Med29, Mcm8, Serpinb10, Sfxn5, Ermap, Tas2r131, Tuba4a, Cnpy1, Foxj1,
Zfp141, Zdhhc12, Msh3, Tdrd5, Tefm, Rab13, Satb2, Atp11b, Ccdc182, Golgb1, Psmb10, Tbc1d31, Zfp386

Transcription factor: AW822073 (double homeobox)
